Trypanosoma cruzi: curated Gene Ontology annotations
Source: UniProt-GOA
Evidence codes: EXP inferred from experiment; IDA direct assay; IPI physical interaction; ISS sequence or structural similarity; NAS non-traceable author statement

cell surface (cellular component, GO:0009986)
- cha (Chagasin): part of, IDA PMID:11719560

ciliary pocket (cellular component, GO:0020016)
- cha: part of, IDA PMID:11719560

cytoplasm (cellular component, GO:0005737)
- TCP17 (Protein TCP17): located in, EXP PMID:9767076

cytoplasmic vesicle (cellular component, GO:0031410)
- cha: part of, IDA PMID:11719560

microtubule cytoskeleton (cellular component, GO:0015630)
- KMP-11 (Kinetoplastid membrane protein 11): located in, IDA PMID:10668791

mitochondrial inner membrane (cellular component, GO:0005743)
- COXII (Cytochrome c oxidase subunit 2): located in, ISS

plasma membrane (cellular component, GO:0005886)
- P84883 (GPI-anchored glycoprotein NETNES): located in, IDA PMID:15649890
- TOR (Tetraspanning orphan receptor): located in, EXP PMID:19783051

proteasome core complex, alpha-subunit complex (cellular component, GO:0019773)
- P92188 (Proteasome subunit alpha type-1): part of, ISS

cilium-dependent cell motility (biological process, GO:0060285)
- KMP-11: involved in, NAS PMID:10668791

cytoskeleton organization (biological process, GO:0007010)
- KMP-11: involved in, IDA PMID:10668791

symbiont entry into host (biological process, GO:0044409)
- KMP-11: involved in, NAS PMID:10668791

ATP hydrolysis activity (molecular function, GO:0016887)
- P53477 (Actin): enables, ISS

GTPase activity (molecular function, GO:0003924)
- Q27352 (Tubulin alpha chain): enables, ISS

adenosylmethionine decarboxylase activity (molecular function, GO:0004014)
- O76240 (S-adenosylmethionine decarboxylase proenzyme): enables, EXP PMID:10413038; enables, EXP PMID:9677309

cysteine-type endopeptidase inhibitor activity (molecular function, GO:0004869)
- cha: enables, IDA PMID:11719560

cytochrome-c oxidase activity (molecular function, GO:0004129)
- COXII: enables, ISS

protein binding (molecular function, GO:0005515)
- cha: enables, IPI with UniProtKB:Q9NBD4 PMID:17502099
